# cellular response to interferon-beta

Organism: Homo sapiens
Source: Harmonizome dataset GO Biological Process Annotations 2023
Set type: biological process
Association: gene-biological process associations from curated gene annotations
Measurement: association by literature curation

Any process that results in a change in state or activity of a cell (in terms of movement, secretion, enzyme production, gene expression, etc.) as a result of an interferon-beta stimulus. Interferon-beta is a type I interferon. (Gene Ontology, GO_0035458)

Genes (23):
ACOD1, AIM2, CALM1, CAMK2A, CDC34, HTRA2, IFI16, IFITM2, IFNAR1, IFNAR2, IFNB1, IRF1, IRGM, MNDA, NDUFA13, OAS1, PNPT1, PYDC5, PYHIN1, STAT1, TRIM6, UBE2G2, UBE2K

Link: http://amigo.geneontology.org/amigo/term/GO_0035458
